Organism: Caenorhabditis elegans
Source: Alliance of Genome Resources curated wild-type expression

Genes expressed here (5):
- mls-2 (Homeobox protein mls-2): (embryo Ce, in situ reporter) PMID:22537498
- inx-5 (Innexin-5): (Nematoda Life Stage, in situ reporter) PMID:19621339
- nhr-67 (Nuclear hormone receptor family member nhr-67): (Nematoda Life Stage, in situ reporter) PMID:19641012
- inx-13 (Innexin): (Nematoda Life Stage, in situ reporter) PMID:19621339
- inx-12 (Innexin-12): (Nematoda Life Stage, in situ reporter) PMID:19621339

Structure: CEPsoVL
Cephalic socket
Identifier: WBbt:0004918
Parent terms: is a CEP socket cell; part of anterior ganglion (post); part of cephalic sensillum ventral left
